positive regulation of tyrosine phosphorylation of STAT protein
Homo sapiens, Gene Ontology annotations

Any process that activates or increases the frequency, rate or extent of the introduction of a phosphate group to a tyrosine residue of a STAT (Signal Transducer and Activator of Transcription) protein.

Identifier: GO:0042531
Synonyms: up regulation of tyrosine phosphorylation of STAT protein; up-regulation of tyrosine phosphorylation of STAT protein; upregulation of tyrosine phosphorylation of STAT protein
Parent terms: is a regulation of tyrosine phosphorylation of STAT protein; is a positive regulation of peptidyl-tyrosine phosphorylation
Regulates: positively regulates tyrosine phosphorylation of STAT protein
Aspect: biological process
Evidence codes: IDA direct assay; IEP expression pattern; IMP mutant phenotype; ISS sequence or structural similarity; NAS non-traceable author statement; TAS traceable author statement

Genes annotated directly (31):
- KIT (KIT proto-oncogene, receptor tyrosine kinase): involved in, IMP PMID:21135090
- IL21 (interleukin 21): acts upstream of or within, IDA PMID:17673207
- FGFR3 (fibroblast growth factor receptor 3): involved in, IMP PMID:17561467
- PARP9 (poly(ADP-ribose) polymerase family member 9): involved in, IMP (happens during cellular response to type II interferon; has input STAT1) PMID:27796300
- CNTF (ciliary neurotrophic factor): involved in, IDA PMID:21912637
- PARP14 (poly(ADP-ribose) polymerase family member 14): involved in, IMP (happens during cellular response to interleukin-4; has input STAT6) PMID:27796300
- IL13RA1 (interleukin 13 receptor subunit alpha 1): involved in, IDA PMID:18243101; NAS PMID:18243101
- ERBB4 (erb-b2 receptor tyrosine kinase 4): involved in, IMP PMID:16837552
- IL10RB (interleukin 10 receptor subunit beta): involved in, NAS PMID:16982608
- IL2RG (interleukin 2 receptor subunit gamma): involved in, NAS PMID:18243101
- FLT3 (fms related receptor tyrosine kinase 3): involved in, TAS PMID:19549778
- IL13 (interleukin 13): involved in, IDA PMID:18243101
- IL20 (interleukin 20): involved in, TAS PMID:11470428
- CTF1 (cardiotrophin 1): involved in, IDA PMID:21912637
- IL4 (interleukin 4): involved in, NAS PMID:18243101
- PIBF1 (progesterone immunomodulatory binding factor 1): involved in, IDA PMID:16393965
- IFNL1 (interferon lambda 1): involved in, IDA PMID:15166220
- IL10 (interleukin 10): involved in, NAS PMID:16982608
- IFNG (interferon gamma): acts upstream of or within, IDA PMID:16280321
- IL10RA (interleukin 10 receptor subunit alpha): involved in, NAS PMID:16982608
- IL31RA (interleukin 31 receptor A): involved in, IEP PMID:11877449
- JAK2 (Janus kinase 2): involved in, ISS
- IL12A (interleukin 12A): involved in, IDA PMID:12372421
- TNFRSF18 (TNF receptor superfamily member 18): involved in, IMP (happens during cellular response to tumor necrosis factor; occurs in endothelial cell of umbilical vein) PMID:23892569
- OSM (oncostatin M): involved in, IDA PMID:21912637
- HES1 (hes family bHLH transcription factor 1): involved in, ISS
- IL18 (interleukin 18): involved in, IDA PMID:10903731
- ARL2BP (ARF like GTPase 2 binding protein): involved in, IMP PMID:18234692
- TNFSF18 (TNF superfamily member 18): involved in, IMP (happens during cellular response to tumor necrosis factor; occurs in endothelial cell of umbilical vein) PMID:23892569
- CSF1R (colony stimulating factor 1 receptor): involved in, ISS
- IL4R (interleukin 4 receptor): involved in, IDA PMID:18243101; NAS PMID:18243101

Complexes and other annotated entities (4):
- Interleukin-4 receptor-ligand type-2 complex: involved in, NAS PMID:18243101
- Interleukin-13 receptor-ligand alpha 1 complex: involved in, IDA PMID:18243101
- Interleukin-4 receptor-ligand type-1 complex: involved in, NAS PMID:18243101
- Interleukin-10 receptor-ligand complex: involved in, NAS PMID:16982608
